melphalan
Homo sapiens, DSigDB

Evidence: ChEMBL activity

Targets (2):
- CYP3A4 (cytochrome P450 family 3 subfamily A member 4): Potency 3162.3 nM
- EHMT2 (euchromatic histone lysine methyltransferase 2): Potency 7943.3 nM
